Organism: Xenopus laevis
Source: Alliance of Genome Resources disease annotations
Evidence codes: IEA electronic annotation

Associated genes (2):
- fgfr2.L (fibroblast growth factor receptor 2 L homeolog): implicated via orthology, IEA based on FGFR2 (Hsa)
- fgfr2.S (fibroblast growth factor receptor 2 S homeolog): implicated via orthology, IEA based on FGFR2 (Hsa)

Disease: bent bone dysplasia syndrome 1
A bone remodeling disease characterized by poor mineralization of the calvarium, craniosynostosis, dysmorphic facial features, prenatal teeth, hypoplastic pubis and clavicles, osteopenia, and bent long bones that has material basis in heterozygous mutation in the FGFR2 gene on chromosome 10q26.
Identifier: DOID:0060992
Synonyms: BBDS1; FGFR2-related bent bone dysplasia; perinatal lethal bent bone dysplasia
Parent terms: is a autosomal dominant disease; is a Bent Bone Dysplasia Syndrome
